glucosamine-containing compound catabolic process
Homo sapiens, Harmonizome dataset GO Biological Process Annotations 2025

The chemical reactions and pathways resulting in the breakdown of glucosamine-containing compounds (glucosamines). (Gene Ontology, GO_1901072)

Link: http://amigo.geneontology.org/amigo/term/GO:1901072
Set type: biological process
Association: gene-biological process associations from curated gene annotations
Measurement: association by literature curation

Genes (10):
AMDHD2 CHI3L1 CHI3L2 CHIA CHIT1 CTBS GNPDA1 GNPDA2 NAGK OVGP1
